Organism: Caenorhabditis elegans
Source: WormBase development annotations

Genes expressed at this stage (1):
- mir-228 (ncRNA): WBPaper00045768

Life stage: 2-days post-L4 adult hermaphrodite Ce
At 20 Centigrade: 48-72 hours after L4-adult molt. 5-6 days after first cleavage.
Identifier: WBls:0000065
Parent terms: is a occurrent; is a C. elegans life stage occurring during adulthood; part of adult hermaphrodite Ce
